# craniosynostosis 3

Organism: Xenopus laevis
Source: Alliance of Genome Resources disease annotations
Evidence codes: IEA electronic annotation

A craniosynostosis that has material basis in heterozygous mutation in the TCF12 gene on chromosome 15q21.

Associated genes (2):
- tcf12.L (transcription factor 12 (HTF4, helix-loop-helix transcription factors 4) L homeolog): implicated via orthology, IEA based on TCF12 (Hsa)
- tcf12.S (transcription factor 12 (HTF4, helix-loop-helix transcription factors 4) S homeolog): implicated via orthology, IEA based on TCF12 (Hsa)

Identifier: DOID:0061011
Synonyms: coronal craniosynostosis; CRS3; TCF12-RELATED CRANIOSYNOSTOSIS
Parent terms: is a autosomal dominant disease; is a craniosynostosis
